Gene list: ascorbate
Species: Homo sapiens
Database: Harmonizome dataset GeneRIF Biological Term Annotations
Set type: biological term
Association: gene-biological term associations from literature-supported statements describing functions of genes
Measurement: association by literature curation

Genes (14):
- SLC23A2 (solute carrier family 23 member 2)
- CCL2 (C-C motif chemokine ligand 2)
- GPC1 (glypican 1)
- GSTO2 (glutathione S-transferase omega 2)
- CYB5A (cytochrome b5 type A)
- HIF1A (hypoxia inducible factor 1 subunit alpha)
- WRN (WRN RecQ like helicase)
- NFKB1 (nuclear factor kappa B subunit 1)
- HRH1 (histamine receptor H1)
- KDM3A (lysine demethylase 3A)
- CYGB (cytoglobin)
- NDRG1 (N-myc downstream regulated 1)
- SLC23A1 (solute carrier family 23 member 1)
- CA9 (carbonic anhydrase 9)
